Organism: Homo sapiens
Source: Harmonizome dataset CCLE Cell Line Gene Expression Profiles
Set type: cell line
Association: gene-cell line associations by differential expression of gene across cell lines
Measurement: gene expression by microarray

High expression (238):
CFAP251, CDH20, BRMS1, DUSP11, SOX15, ANAPC15, UEVLD, LOC646268, PRMT5-AS1, PRAMEF11, KRTAP19-3, POLE4, PPP4R4, CST13P, GTF2H1, CST8, CIDEA, SH2D5, ATP6V1D, ZNF33B, SNRPD3, SYT16, PLEKHG7, OR2L1P, DGCR11,
CLCA3P, IL24, LOC100130964, RAMP3, TEKTL1, OR1Q1, RTP3, ZDHHC16, UPP2, PLCXD2, C19orf53, ANKRD31, PPIF, ATXN3L, NMBR, PITPNB, GSX1, ADK, LOC286177, PSMD13, CYP27B1, CRP, CLPB, FST, PSMA1,
LRRC72, SACK1B, GRID2, CCDC63, MMS19, TMEM14A, CRYGA, BMS1, UCHL3, NT5C1B, TMEM9B, OR6A2, INSRR, EQTN, MRGPRX3, CLMB, GTF2F2, FEZ1, ATL3, CRYBB2P1, LINC03122, PLEK2, PSMD12, RNASE7, MYF5,
DNLZ, BNC1, POU1F1, ZNRD2, EIF2B1, HMOX2, TGM4, SAMD3, CSF2, HMGA2, MNAT1, APTX, GJB5, FBXO9, ZFPL1, SMIM13, NUDT15, TRIML2, FN3K, CTNNAL1, MED27, REXO6P, ZBTB25, KRTAP9-9, GFM2,
MAGEB4, HRAS, PBDC1, IL1A, MAPKAP1, MED11, NOP9, LINC00293, FTHL17, SLC16A2, MRRF, RNASE11, PRIM2, NLRP13, PDE6H, LPAR3, AFM, WFDC11, LOC100128554, TAAR1, PRB4, SLC26A7, LOC100505782, PRPS1L1, DR1,
DRAP1, KRT37, ASB11, TTTY12, LLPH, KRTAP3-3, PRMT5, DERL2, RLN3, LOC148696, ARTN, DMRTA1, ADRB2, BTBD7, RNLS, ZNF143, HRG, CHRNB1, PAPOLA, TRAV8-3, RC3H2, GPN2, DUSP21, LOC100505774, NPBWR2,
PSMD9, CAB39, MRPS17, HAP1, PTHLH, LOC100130264, VWA3B, WNT7A, LINC00687, BTBD10, NXPE1, GNAO1-AS1, MSANTD3, PTPMT1, APLN, PPP4R1, CSTF2, TRAV9-2, LINC00320, TMEM252, PCDHGC5, LINC02912, LOC100507562, NF2, KIR2DS4,
MOB3B, NRG1, FIMP1, UFD1, TMEM14B, CCDC13, GJA8, DISC1, LOC286059, ECI2, NLRP10, SYCP1, GTF3C4, DHX16, GK2, MRPL17, TRIP11, CLEC4GP1, SPC25, TRPV3, RS1, COL17A1, MIS12, VTI1B, CCN6,
CMTM1, AJUBA, MRPL11, TDRG1, MRPL52, NEDD8, GZMH, TXNDC9, KIFBP, ZMYM1, LOC146513, NUP37, FJX1, IFNA6, EBNA1BP2, ITGB1BP1, TSSK2, ACOT6, SERPINB2, GPR101, PI4K2A, LOC100505658, IER3, GPRASP3, FAM181A-AS1,
GJB4, KRTAP4-8, WDFY2, IL1B, KIF13A, ANXA7, OR1D2, GPATCH2L, CDC45, EXOSC3, KHDC1L, DRD4, GJB3

Low expression (145):
SOX12, TBCC, SERPINB11, ACOT13, CRELD1, UBR2, TTLL1, ZNF768, SCD, HEPACAM2, TBC1D17, ZFP91, SETD5, SNCB, MGRN1, ACOXL, OSBP, BICRAL, SLC35A1, RPA4, MRPL2, LRCH2, POLH, ATP6V0E2, FOXB1,
PPP2R5D, BRPF1, UMODL1-AS1, ZNF875, INSIG1, CRBN, BPTF, VHL, OGG1, TMX2, SREBF2, FOXP4, IQSEC1, GTF3C1, ZNF85, MRPL9, BTBD17, AARS2, PNRC1, TRAV40, SPI1, UBN2, TADA3, VGLL4, LINC01590,
LRRFIP2, JUND, TRRAP, NCKAP1L, LINC00290, ZNF713, CNPY3, CASTOR3P, TATDN2, TNRC6B, PLXND1, MNT, PKN1, GATAD1, MYPOP, LINC00479, UBN1, SMG6, DUSP28, ARHGAP31, EXOC3-AS1, CCNE1, MAP2K5, IDH2, YIPF3,
ATMIN, KMT2C, MOSPD3, ZNF256, ZFP14, HJV, CBX7, ZNF777, REPIN1, ADH1C, MAP1S, VPS39, RFX7, KIF26B, CTBP1-DT, CLCN5, MAST3, C2CD2L, DMPK, ZNF397, PTPN18, SVIP, LRRC37A5P, ZNF780B, SULT1C2,
IFT122, RBM33, CDC5L, RNF103, FAM221B, ZNF24, MAD2L1BP, DCAF4L2, LOC400958, RAF1, GCC2, MAN2A2, HHAT, SAGE1, MED19, BCL9, SRRM2, SELENOH, MAZ, CLEC16A, TRIM24, SH2B2, MARK4, GRIN3B, TRIM4,
MEF2D, PROCA1, GALNTL5, ZC3H18, SLC35B2, UBFD1, ADAMTSL2, CACNG3, ZNF500, UNKL, SHD, SLC25A42, CREBBP, PRKX, TMEM135, LIN7B, RSL1D1, C22orf46P, ACTMAP, C16orf95

Gene set: HSC3
A immortal human tongue-derived cell line cell that has the characteristics: Human tongue squamous cell carcinoma cell line. HLA-A 2/24. TKG0484(Deposited from Tohoku Univ.). (Cell Line Ontology, CLO_0051569)
